# negative regulation of mitotic metaphase/anaphase transition

Organism: Homo sapiens
Source: miEAA, miRPathDB GO Biological process mature

microRNAs (3):
- hsa-miR-155-5p
- hsa-miR-215-5p
- hsa-miR-192-5p
